Phenotype: FYPO:0010024
Species: Schizosaccharomyces pombe
Database: PomBase single-locus phenotype annotations
Identifier: FYPO:0010024

Genes whose perturbation gives this phenotype (1):
- pmt3 (small ubiquitin-like modifier pmt3): pmt3-KallR (amino_acid_mutation, Not assayed or wild type, reporter gene assay) PMID:41330900
